ETS2 (ETS proto-oncogene 2, transcription factor)
Homo sapiens, ChEA3 tissue library, ovary

Content: genes co-expressed with the factor in samples of this tissue

Co-expressed genes (300):
TRIM10 CTD-2568A17.1 DNAJB3P EPHA2 CGA RP11-779O18.2 RP11-339F13.2 SPINK6 AC073621.2 BTF3P7 RP11-94D20.1 METTL15P3 CCDC166 TRIM40 RPL7AP3 RP11-641A6.5 CTNNA1P1 IER5 RP11-775L16.1 KRT89P DUSP4 CTD-2319I12.9 KRT82 KRT71 SNRPCP1
CTD-2319I12.3 RP11-178C3.1 MC5R AC016831.6 RP11-456N14.6 MAGEB3 XRCC6P1 CCNB1IP1P1 GADD45B MTCO2P20 KRT85 RP11-559N14.6 SUPT20HL1 RP11-342M1.6 MAGEA6 PDLIM1P2 AC004231.7 IL20 IFNA11P AC064853.3 TBC1D3P6 IL17B GTF2F2P2 OR10N1P KRT90P
RPL21P13 RP11-758I14.2 IGLL4P MAGEA3 CD274 KRT34 SEPHS2P1 KRT17 IFNA2 MTCO3P20 BCL3 RP11-1K3.1 RP11-20B24.3 RP11-203F10.1 VN1R110P MTCO1P20 TMEM247 RP11-278L15.3 RP11-451H23.2 HMGN1P3 OR1E3 TSEN15P1 CTC-295J13.3 IFNA12P IFNA22P
RP11-248E9.7 IFIT1B XXBAC-BPG111L9.11 OR10S1 KRT86 RP4-680D5.4 SSTR1 HCCS KRT73 SLC27A2 PCSK9 COX4I1P1 SLC6A19 SEC61G SPMAP1 OSBPL5 GPR62 KRT75 OTUD1 MAGEA12 AL672296.1 KRT128P LACTBL1 CD55 RP11-641A6.8
GLP2R YBX1P5 KRT43P TMEM235 ADAMTSL4 TMPOP1 AC114814.2 C20orf141 DCAF13P2 CSAG1 RPL34P1 IFNWP2 AP006288.1 OR10AH1P AC026954.6 RP11-431K24.2 NPM1P49 RP11-153F5.2 PLP2 AC140725.8 ARF4P2 CT83 RP11-462B18.3 AK3P4 IMMP1LP2
RP11-226F19.1 CTC-250P20.2 GAPDHP48 PXN TULP2 CHRNA10 ZNF861P AC016831.5 RP1-309K20.6 JUNB LHX3 RP11-564A8.8 KLF1 SNAPC5P1 PSMD8P1 PXMP2 USP43 FGFR3P1 KRT18P17 RP11-1072C15.1 HPCAL1 MCTP2 RPL12P37 UBE2F-SCLY C20orf173
CTC-479C5.6 KRT19P4 TFAMP1 GSC2 PRAF2 RHOD AC008746.10 KRT31 MAGEB2 SHB PAGE1 SLC25A20P1 COX6CP18 RRM1 GSG1L2 RP1-144F13.4 RP11-14I17.1 RP1-172B20.6 RP3-339A18.3 RAB27B GKN1 RPSAP33 RP11-697E2.6 KRT125P ERGIC1
RP11-389C8.1 RNF225 RP11-977G19.10 CCT7P1 ATXN3L OTUD5 CTD-2200P10.1 RGS2 CT62 ETF1P3 STEAP4 PSCA ASCL5 GALNT2 CSAG4 TMEM95 GADD45A COBL OR8D4 RPL23AP75 OR5S1P SOX15 RP11-515E23.1 BMP2 SMARCE1P3
ALPK2 OR10H1 DUSP1 MMP28 SRP9P1 KRT18P27 PPP1R10P1 TICAM1 RAET1G CFP RNASE8 PEMT NLRP2B OR11M1P SNX33P1 NDEL1 KCTD5 SYCE2 CLEC20A SULT1E1 IER3 MTND4P21 PSMC3IP CTD-2501B8.5 CTD-2290C23.1
USP12PY CSH2 RP11-115P21.1 DNAI2 RPL19P1 EPGN CR392000.1 RP11-694I15.7 RPL34P27 RBM22P6 RPS7P2 IL20RB RP11-802O23.4 H2AJ FRG2FP ATP5MGP2 MAP2K3 SLC22A4 FNDC3CP RP11-747H12.3 ELOCP3 OR6M3P RPL7P25 PLA2G12AP2 OR2S2
GAD1 AC004057.1 RP11-266I3.8 RP11-97F8.1 GPRC5D TMT1AP1 RP11-1100L3.4 ALG1L13P RP1-102E24.9 SLC2A7 MTND1P3 RBM22P7 RP11-793H13.12 MTATP6P17 GHC-1077H7.2 ZNF90P2 GALK1 BORCS8-MEF2B AC024082.3 SPACA7 RASD2 IGHVII-53-1 RP11-521C20.1 UQCRBP3 OSBPL9P4
LRP11 EMC3-AS1 RP11-22C8.1 DRAXINP1 RP11-443I9.1 SRSF10P1 CTC-458A3.1 LL22NC03-80A10.11 CORO2A MTCYBP24 SP6 ZG16B CDK5R2 SMS KB-1042C11.1 RP1-315G1.1 FAM131C RP11-1259L22.2 DRC11L FERMT1 RPL26L1 KRT127P TOR4A SLN RP11-478C6.1
